Set: GOMF_3_BETA_HYDROXYSTEROID_3_DEHYDROGENASE_NADPPLUS_ACTIVITY
Species: Homo sapiens
Database: MSigDB 2026.2.Hs, GO molecular function
Description: 3-beta-hydroxysteroid 3-dehydrogenase (NADP+) activity
Exact source: GO:0000253

Members (10):
AKR1C1 AKR1C2 AKR1C3 AKR1C4 CBR3 DHRS11 DHRS4 HSD17B6 HSD17B7 HSD3B1
